myosin VI binding
Gallus gallus, Gene Ontology annotations

Binding to a class VI myosin. The myosin VI heavy chain has a single IQ motif in the neck and a tail region with a coiled coil domain followed by a unique globular domain, a unique insertion that enables myosin VI to move towards the pointed or minus end of actin filaments.

Identifier: GO:0070853
Parent terms: is a myosin binding
Child terms with annotated genes: myosin VI light chain binding (1)
Aspect: molecular function
Evidence codes: IEA electronic annotation; ISS sequence or structural similarity

Genes annotated directly (2):
- LMTK2 (lemur tyrosine kinase 2): enables, IEA
- TOM1 (target of myb1 membrane trafficking protein): enables, ISS; IEA

Further genes annotated to more specific terms (1):
- IQGAP3 (IQ motif containing GTPase activating protein 3)
